abnormality of the vocal cords
Homo sapiens, Harmonizome dataset HPO Gene-Disease Associations

An abnormality of the vocal cord. (Human Phenotype Ontology, HP_0008777)

Link: http://compbio.charite.de/hpoweb/showterm?id=HP:0008777
Set type: phenotype
Association: gene-phenotype associations by mapping disease genes to disease phenotypes
Measurement: association by data aggregation

Genes (14):
- DCTN1 (dynactin subunit 1)
- GDAP1 (ganglioside induced differentiation associated protein 1)
- MATR3 (matrin 3)
- MFN2 (mitofusin 2)
- MYCN (MYCN proto-oncogene, bHLH transcription factor)
- PMP22 (peripheral myelin protein 22)
- PRX (periaxin)
- RHBDF2 (rhomboid 5 homolog 2)
- SDHAF2 (succinate dehydrogenase complex assembly factor 2)
- SDHC (succinate dehydrogenase complex subunit C)
- SDHD (succinate dehydrogenase complex subunit D)
- SLC52A3 (solute carrier family 52 member 3)
- SLC5A7 (solute carrier family 5 member 7)
- TRPV4 (transient receptor potential cation channel subfamily V member 4)
